Organism: Homo sapiens
Source: Harmonizome dataset TISSUES Experimental Tissue Protein Expression Evidence Scores
Set type: tissue
Association: protein-tissue associations by integrating evidence from experimental studies
Measurement: association by data aggregation

Genes (495):
REG1A, TPT1, TOMM20, ANPEP, NPM1, RBP2, FUS, FABP6, FABP1, PIGR, LYZ, NUCLEOLIN, ALDOB, JCHAIN, DEFA5, DEFA6, REG3A, MT-ATP8, B2M, SPINK4, AKR1C3, SPINK1, PLIN2, HADHB, ADA,
CLU, GCDH, NUP210L, HADHA, PDZD9, TM4SF20, KRT20, DPEP1, CAPNS1, TM4SF4, SLC25A3, RTN4, RAMAC, CD164, EPS8L3, MTTP, CHAMP1, UQCRC2, UQCRC1, NDRG1, SRSF5, SRSF6, SRI, AKAP1, MEP1A,
MEP1B, CES2, FAM3B, NDUFS5, COX4I1, CFL1, LDHA, ACTG1, IDH1, RPS15A, SLC26A3, BYSL, GIP, RPL41, SLC5A1, ENAH, MALL, TRAP1, ELF3, ACTG2, LUM, EIF4G2, CD151, ABHD14A, HPGD,
ZNF518B, RPL38, RPL39, RPL36, RPL34, RPL35, RPL32, RPL30, ATF4, GAPDH, ETFA, RPS3A, KIF23, PFDN5, CRIP1, MDM2, CD63, CD68, DNASE1, C1QB, MYL6B, CD74, TPM1, S100A6, BSG,
FCGRT, OLFM4, RPL13A, FDPS, HEXIM1, CHGA, KSR1, SULT1A4, SULT1A1, SULT1A2, C6orf58, RPLP2, RPLP1, RPLP0, EML6, FABP2, CA2, PPP1R8, NDUFA8, TNFAIP1, COX6A1P2, SLC39A5, SCAF8, ALYREF, CRYL1,
YWHAZ, CMBL, ATP1B1, RPL27A, APOA4, SERBP1, TSPAN3, TSPAN8, DSTN, GOLM1, SCP2, HSPA9, HSPA8, HNRNPDL, RPS4X, VASP, SLC25A6, SLC25A5, USP48, SERPINA1, MDK, CYB5A, PCK2, PCK1, PPM1G,
PPP1CC, NUCB1, ARPC2, DDX17, HAL, COX8A, ACE2, CST3, RPS27A, RPS6, RPS5, RPS3, ACTA2, MGAT4B, ATP5MC1, APLP2, TKFC, CLDN15, C1GALT1, FKBP8, GPX4, RPL10A, MYO5B, SUCLG1, ALDOA,
MLN, SLC2A5, RPS2, RPS9, RPS8, RPL29, RPL28, RPL27, RPL26, RPL23, ACSL5, TFF2, TFF3, GTF2I, CYP2C9, CPS1, EEF2, COX6B1, CLDN7, SNX22, VIM, CSDE1, ARF1, UGT2A3, ANXA13,
TMSB4XP8, RPS26P6, CYP3A4, CXCL14, PEPD, EIF4A2, RPS18, LIPF, COX7A2, TENT4A, COX7C, REG4, RPS13, RPS12, RPS11, RPS17, RPS16, RPS15, RPS14, RPS19, HLA-DRA, MIR1244-1, CDK9, OAT, PCBP2,
CREB3L3, HEBP1, PRR13, STK24, ATP5PB, PSME2, PSME1, TAGLN2, S100G, PABPC1, POLD1, HNRNPA2B1, FAU, RPL15, RPL10, RPL11, RPL13, RPL18, RPL19, SAT1, SAT2, MYH11, PGC, NDUFC2, SF3A1,
SLC9A3, GSTK1, EIF1, FOS, TMBIM6, TMSB4X, COX6A1, HSD17B2, PEBP1, SSR4, APOC3, PGK1, CKAP5, HNRNPK, HNRNPM, HNRNPC, HNRNPD, RPS29, RPS28, KIAA0753, ZDHHC20, MS4A8, DSC2, SOD1, MUC13,
COX6C, RPS26, RPS24, RPS25, RPS23, RPS20, RPS21, OAZ1, FBP1, SMIM24, ADAMDEC1, VNN1, RACK1, FTH1, S100A10, S100A14, UBL5, HSD17B11, HDAC2, LCT, NOL4L, ZC3H18, NOP53, CDHR5, EEF1D,
RPL8, RPL9, RPL6, RPL4, RPL5, RPL3, UGT2B17, RPL7, ITM2B, PCYT2, EDF1, CDHR2, PSAP, RPL37A, CALM2, REG1B, SERPINB1, ACTN4, COX5A, TSPAN13, PHGR1, DHRS11, TUBA1B, PBLD, EEF1A1,
CALR, AKR7A3, NCOA4, BACC1, PLA2G2A, CALM1, RPL36AL, TAGLN, ALPI, PECR, ATP5F1C, ENO1, GHITM, RPL17P9, RPL18A, VPS28, TMC5, FTL, UBA52, TPI1, SLC37A1, MAOA, HNRNPL, GOLGB1, MAP7,
CAMLG, XBP1, UBTF, MUC4, COPS5, SST, AADAC, EPCAM, CYP3A5, PPIA, CTSB, CTSD, CTSE, CTSZ, CTSS, RPL7A, CDH17, SI, GSTA1, CNBP, YWHAE, RPSA2, PPIB, PTGR1, RBKS,
RPL35A, PFN1, IL32, GATM, RAB7A, HNRNPH1, TXN, KHK, EEF1B2, PLS1, APOA1, SPARC, CIRBP, ANXA4, CBR1, DGAT1, UQCRQ, UQCRH, BTF3, TMPRSS15, GSTP1, CAPZB, HMGB1, CHP2, EIF3K,
EIF3L, EIF3E, RBM8A, DBI, PRDX2, MYL6, MYL9, CORO2A, ATP5MC3, ATP5MC2, ATP1A1, MYO1A, LGALS3, LGALS4, H3-4, ADH4, HSP90B1, CYSTM1, GABARAP, P4HB, PRDX1, ALDH1A1, RHOC, RHOA, IGHA1,
RBFOX2, RPL37, RPL31, CNDP2, FOLH1, NDUFB1, GPA33, CYBRD1, GNAS, PRAP1, APP, DES, ACE, ATP5PF, ATP5ME, ATP5PD, ATP5PO, ME2, ATP5F1B, NHERF1, SLC40A1, KRT19, CMTM2, PDCD4, MRPS22,
ACADVL, IGFBP7, TXNIP, VIL1, SRRM2, AKR1B10, H3-5, H3-3A, CCL25, ATP5F1A, LMNA, KRT8, APOB, LGALS3BP, KARS1, ATP5IF1, HLA-C, ATP5MF, ACTB, MT1G, MT1A, NAE1, GLRX, UBB, UBC,
AKR1A1, DAZAP2, CLCA1, PKM, DDX5, ADIRF, TMEM59, MGST3, GMDS, DMBT1, TMSB10, AGR2, MYL12B, MYL12A, CANX, MME, ITLN2, ITLN1, ERP29, MMUT

Gene set: small intestine
The part of the intestine that lies between the stomach and colon, consists of duodenum, jejunum, and ileum, secretes digestive enzymes, and is the chief site of the absorption of digested nutrients. The proximal portion of the intestine. (BRENDA Tissue and Enzyme Source Ontology, BTO_0000651)
